Disease: Adams-Oliver syndrome
Species: Homo sapiens
Database: GenCC gene-disease validity submissions
Identifier: MONDO:0007034

Genes (6):
- NOTCH1 (notch receptor 1): definitive (autosomal dominant, Illumina) PMID:10837027 PMID:16025100; supportive (autosomal dominant, Orphanet) PMID:25132448
- DOCK6 (dedicator of cytokinesis 6): definitive (autosomal recessive, ClinGen) PMID:17196961 PMID:21820096; supportive (autosomal dominant, Orphanet) PMID:21820096
- EOGT (EGF domain specific O-linked N-acetylglucosamine transferase): supportive (autosomal dominant, Orphanet) PMID:23522784
- ARHGAP31 (Rho GTPase activating protein 31): supportive (autosomal dominant, Orphanet) PMID:21565291
- DLL4 (delta like canonical Notch ligand 4): supportive (autosomal dominant, Orphanet) PMID:26299364
- RBPJ (recombination signal binding protein for immunoglobulin kappa J region): supportive (autosomal dominant, Orphanet) PMID:22883147
